ZNF490 (zinc finger protein 490)
Homo sapiens, ChEA3 tissue library, circulatory

Content: genes co-expressed with the factor in samples of this tissue

Co-expressed genes (300):
NUGGC, HYKK, ZNF674, ZNF570, GDAP2, ZNF70, ZNF557, DNAH7, TRAPPC2, DNAJB7, ADGRD2, TCEANC, ZNF713, ZNF527, NOL9, LRRC19, TSPAN19, TFAP4, NCMAP, ZNF234, PCDHA10, RP11-454F8.2, CFAP107, MYO15A, GCNT3,
C8orf44, SEC14L6, CTB-134H23.3, ETFBKMT, PGBD4, IZUMO1, CATSPERG, STRN3, AP003068.18, ARIH1, ZNF665, ZNF543, ZNF568, LRRD1, NT5DC3, RO60, ZNF333, ZNF766, MGA, KIR3DX1, RP11-111M22.2, RASGRP4, ZNF835, AKAP5, FFAR4,
ZNF426, CCR4, MTHFD2L, CEPT1, UPB1, IPO5P1, PAPOLG, FBXO48, EXOSC6, SLX4IP, LGSN, METTL21EP, RIMS2, LRRC34, EML6, XPNPEP3, NPFFR1, ZNF556, CA5A, WDR17, ZNF268, USP29, TPTE2P2, STXBP4, LCN15,
ACVR2B, MCF2L2, SLC14A2, KLHL28, TNRC6B, RC3H1, GP2, LILRA2, CDC20B, DUSP19, PIAS2, CROCCP3, GYG2P1, RP5-1198O20.5, AC016712.1, ZNF121, ZNF451, TOGARAM2, PCDHB11, ZBTB8B, ZC3H12D, ZNF652, ZNF225, MEIOC, PEX13,
NAPG, ZNF850, ZNF891, CYP3A5, MOGAT3, SAG, OTUD6A, ZNF382, RP11-58E21.1, C12orf60, BACH2, FADS6, PCDHGB8P, RFTN2, EIF4E, BCL11A, UBE2Q2P2, AC138517.6, SRARP, GPATCH2, MSANTD1, ZNF273, LRRC74B, CYP8B1, TUNAR,
FRRS1L, RSKR, NAALADL2, RP5-1000K24.2, ZKSCAN3, LGI1, C3orf70, HSPBAP1, FAM186A, XKR5, CACNA1A, G6PC1, CEP43, IGHVII-20-3, ZNF101, UQCRHL, MTND1P10, ZNF765, B3GAT2, ATP6V0A2, RNASEH2B, CHRNA7, SIGLEC14, SLC24A2, GPLD1,
RAB2B, PTGES3L, RP11-428G5.7, ZNF383, FBXL20, SCIN, CTC-281F24.3, PGCKA1, CEP44, ZNF493, ABHD1, SEPTIN14, ALG14, AC008132.13, TMEM144, FBXW7, TRIM72, NLRP12, ZNF396, LYPD5, KCNIP4, NANOG, GSTO2, ZCCHC8, SUZ12P1,
PRDM7, LIN54, ZNF738, CTC-543D15.1, RASSF6, WDR93, PIWIL2, AC000367.1, TMEM266, RP11-124D2.7, ZNF660, INPP5B, ZNF250, NANOGP1, SLC36A2, TERB2, DENND2C, WDR31, GLRA1, ERICH3, FAR2P1, NPAP1P2, MTR, YWHAQP5, IAPP,
RP11-10O17.1, NOTO, SEC14L5, FAM227A, CNOT2, EXOC8, HACE1, AMD1P4, RNF222, RHBG, AKAP10, RP11-307A17.2, FAM9B, ESRRB, SLC10A1, COL10A1, PTAFR, CHRM5, MAP3K13, RHD, PPM1K, MACC1, SYT16, RPS12P26, ILDR2,
GIPR, ZNF555, PEX11A, ZNF799, YOD1, AC069542.1, ADARB2, AMY2B, SUDS3, CEP76, ANKS4B, ZNF90P3, CTD-2521M24.4, CTD-2192J16.17, MEFV, PGGT1B, MCM9, FUT1, AC156455.2, RP11-515E23.1, CCDC158, CRPPA, RP11-1348G14.1, BROX, SMYD4,
ZC3H12B, TOR1AIP2, ZNF773, FAM106A, C2orf68, RP11-451G4.2, MDM4, AL356289.1, ABHD18, CDH7, RP11-169L17.3, AS3MT, ZNF200, OR1AB1P, GRM6, TRIM13, CNDP1, RIC3, TCF23, RP11-229P13.2, ERBB3, RP11-350G24.2, FOXP2, ZNF286B, AFG2A,
AC019109.1, CDKL1, TCTN2, ZNF7, GANC, RP11-462B18.1, CHDH, KCNJ14, TCAM1P, PLA2G4D, ZFX, RFFL, PHACTR1, ZBTB8A, AC010287.1, SYCP3, GPM6B, A1BG, RP11-586D19.1, SLC30A4, UGT1A1, RP11-762H8.2, ZNF566, SFI1, METTL21A
